Organism: Homo sapiens
Source: miEAA, GO Annotations indirect mature

microRNAs (763):
hsa-let-7a-5p, hsa-let-7b-5p, hsa-let-7c-3p, hsa-let-7c-5p, hsa-let-7d-3p, hsa-let-7d-5p, hsa-let-7e-5p, hsa-let-7f-2-3p, hsa-let-7g-5p, hsa-let-7i-5p, hsa-miR-1-3p, hsa-miR-100-5p, hsa-miR-101-3p, hsa-miR-101-5p, hsa-miR-103a-3p, hsa-miR-105-5p, hsa-miR-106a-5p, hsa-miR-106b-5p, hsa-miR-10a-3p, hsa-miR-10a-5p, hsa-miR-10b-5p, hsa-miR-1185-1-3p, hsa-miR-1185-2-3p, hsa-miR-122-5p, hsa-miR-1224-3p,
hsa-miR-1225-3p, hsa-miR-1226-3p, hsa-miR-1227-3p, hsa-miR-1228-3p, hsa-miR-1229-5p, hsa-miR-1233-5p, hsa-miR-1234-3p, hsa-miR-1236-3p, hsa-miR-1238-5p, hsa-miR-124-3p, hsa-miR-1245b-3p, hsa-miR-1246, hsa-miR-1247-5p, hsa-miR-1248, hsa-miR-1252-3p, hsa-miR-1255a, hsa-miR-1255b-5p, hsa-miR-1257, hsa-miR-125a-3p, hsa-miR-125a-5p, hsa-miR-125b-5p, hsa-miR-126-5p, hsa-miR-1260a, hsa-miR-1260b, hsa-miR-1262,
hsa-miR-1270, hsa-miR-1271-5p, hsa-miR-1272, hsa-miR-1273h-5p, hsa-miR-1275, hsa-miR-1277-5p, hsa-miR-128-3p, hsa-miR-1289, hsa-miR-129-5p, hsa-miR-1306-5p, hsa-miR-1307-3p, hsa-miR-130a-3p, hsa-miR-130a-5p, hsa-miR-130b-3p, hsa-miR-1323, hsa-miR-133a-3p, hsa-miR-133b, hsa-miR-135b-3p, hsa-miR-136-5p, hsa-miR-137-3p, hsa-miR-138-5p, hsa-miR-139-3p, hsa-miR-139-5p, hsa-miR-140-3p, hsa-miR-140-5p,
hsa-miR-141-3p, hsa-miR-142-3p, hsa-miR-142-5p, hsa-miR-143-3p, hsa-miR-143-5p, hsa-miR-145-5p, hsa-miR-1468-3p, hsa-miR-146a-5p, hsa-miR-146b-5p, hsa-miR-147a, hsa-miR-148b-3p, hsa-miR-149-3p, hsa-miR-149-5p, hsa-miR-150-5p, hsa-miR-153-5p, hsa-miR-155-3p, hsa-miR-155-5p, hsa-miR-15a-5p, hsa-miR-15b-5p, hsa-miR-16-5p, hsa-miR-17-5p, hsa-miR-181a-5p, hsa-miR-181b-2-3p, hsa-miR-182-5p, hsa-miR-1827,
hsa-miR-183-5p, hsa-miR-185-5p, hsa-miR-186-3p, hsa-miR-186-5p, hsa-miR-188-3p, hsa-miR-188-5p, hsa-miR-18a-5p, hsa-miR-1909-5p, hsa-miR-190a-3p, hsa-miR-190a-5p, hsa-miR-190b-5p, hsa-miR-1910-3p, hsa-miR-1914-3p, hsa-miR-1915-3p, hsa-miR-192-5p, hsa-miR-193a-3p, hsa-miR-193b-3p, hsa-miR-195-5p, hsa-miR-196a-5p, hsa-miR-196b-5p, hsa-miR-197-3p, hsa-miR-197-5p, hsa-miR-199a-3p, hsa-miR-199a-5p, hsa-miR-19a-3p,
hsa-miR-19b-1-5p, hsa-miR-19b-3p, hsa-miR-200a-3p, hsa-miR-200b-3p, hsa-miR-200c-3p, hsa-miR-202-5p, hsa-miR-203a-3p, hsa-miR-204-5p, hsa-miR-205-3p, hsa-miR-206, hsa-miR-20a-5p, hsa-miR-20b-3p, hsa-miR-20b-5p, hsa-miR-21-5p, hsa-miR-210-3p, hsa-miR-2114-3p, hsa-miR-2114-5p, hsa-miR-214-3p, hsa-miR-219b-3p, hsa-miR-221-3p, hsa-miR-221-5p, hsa-miR-224-3p, hsa-miR-224-5p, hsa-miR-2392, hsa-miR-23a-3p,
hsa-miR-23b-3p, hsa-miR-23c, hsa-miR-24-3p, hsa-miR-25-3p, hsa-miR-25-5p, hsa-miR-2681-5p, hsa-miR-26a-5p, hsa-miR-26b-5p, hsa-miR-27a-3p, hsa-miR-27b-3p, hsa-miR-296-3p, hsa-miR-296-5p, hsa-miR-297, hsa-miR-298, hsa-miR-29a-3p, hsa-miR-29b-3p, hsa-miR-29c-3p, hsa-miR-301a-3p, hsa-miR-301b-3p, hsa-miR-302a-3p, hsa-miR-302a-5p, hsa-miR-302b-3p, hsa-miR-302c-3p, hsa-miR-302d-3p, hsa-miR-302e,
hsa-miR-3064-3p, hsa-miR-30a-5p, hsa-miR-30b-3p, hsa-miR-30b-5p, hsa-miR-30c-1-3p, hsa-miR-30c-2-3p, hsa-miR-30c-5p, hsa-miR-30d-5p, hsa-miR-30e-5p, hsa-miR-3117-5p, hsa-miR-3121-5p, hsa-miR-3122, hsa-miR-3127-3p, hsa-miR-3132, hsa-miR-3133, hsa-miR-3134, hsa-miR-3140-3p, hsa-miR-3145-5p, hsa-miR-3149, hsa-miR-3152-5p, hsa-miR-3156-3p, hsa-miR-3161, hsa-miR-3163, hsa-miR-3174, hsa-miR-3177-5p,
hsa-miR-3184-5p, hsa-miR-3185, hsa-miR-3190-5p, hsa-miR-3191-3p, hsa-miR-3194-3p, hsa-miR-3198, hsa-miR-32-5p, hsa-miR-3201, hsa-miR-320a-3p, hsa-miR-320b, hsa-miR-323a-3p, hsa-miR-323a-5p, hsa-miR-329-3p, hsa-miR-329-5p, hsa-miR-330-3p, hsa-miR-330-5p, hsa-miR-331-3p, hsa-miR-331-5p, hsa-miR-335-5p, hsa-miR-337-3p, hsa-miR-338-5p, hsa-miR-339-3p, hsa-miR-33a-5p, hsa-miR-33b-5p, hsa-miR-340-5p,
hsa-miR-342-3p, hsa-miR-346, hsa-miR-34a-5p, hsa-miR-3605-5p, hsa-miR-3606-3p, hsa-miR-3606-5p, hsa-miR-361-3p, hsa-miR-3611, hsa-miR-3612, hsa-miR-3613-3p, hsa-miR-3613-5p, hsa-miR-3614-5p, hsa-miR-3619-3p, hsa-miR-362-3p, hsa-miR-362-5p, hsa-miR-3620-3p, hsa-miR-3622a-3p, hsa-miR-3622b-3p, hsa-miR-363-3p, hsa-miR-3646, hsa-miR-3650, hsa-miR-3658, hsa-miR-365a-3p, hsa-miR-365b-3p, hsa-miR-3662,
hsa-miR-3665, hsa-miR-3666, hsa-miR-3667-3p, hsa-miR-367-3p, hsa-miR-3679-3p, hsa-miR-3680-3p, hsa-miR-3682-5p, hsa-miR-3685, hsa-miR-3686, hsa-miR-3688-3p, hsa-miR-3689a-3p, hsa-miR-3689b-3p, hsa-miR-3689c, hsa-miR-3689d, hsa-miR-3691-3p, hsa-miR-3691-5p, hsa-miR-370-3p, hsa-miR-3714, hsa-miR-371b-5p, hsa-miR-372-3p, hsa-miR-373-3p, hsa-miR-373-5p, hsa-miR-374a-5p, hsa-miR-374b-3p, hsa-miR-374c-5p,
hsa-miR-375-3p, hsa-miR-376a-3p, hsa-miR-376b-3p, hsa-miR-376c-3p, hsa-miR-377-3p, hsa-miR-378a-5p, hsa-miR-378j, hsa-miR-383-3p, hsa-miR-383-5p, hsa-miR-384, hsa-miR-3910, hsa-miR-3911, hsa-miR-3913-3p, hsa-miR-3913-5p, hsa-miR-3919, hsa-miR-3926, hsa-miR-3927-3p, hsa-miR-3929, hsa-miR-3934-5p, hsa-miR-3940-5p, hsa-miR-3941, hsa-miR-3976, hsa-miR-3978, hsa-miR-410-3p, hsa-miR-411-5p,
hsa-miR-412-3p, hsa-miR-421, hsa-miR-423-3p, hsa-miR-423-5p, hsa-miR-424-5p, hsa-miR-425-5p, hsa-miR-4252, hsa-miR-4257, hsa-miR-4261, hsa-miR-4265, hsa-miR-4271, hsa-miR-4279, hsa-miR-4280, hsa-miR-4282, hsa-miR-429, hsa-miR-4292, hsa-miR-4295, hsa-miR-4296, hsa-miR-4297, hsa-miR-4300, hsa-miR-4302, hsa-miR-4305, hsa-miR-4308, hsa-miR-4309, hsa-miR-4310,
hsa-miR-4311, hsa-miR-4319, hsa-miR-4322, hsa-miR-4325, hsa-miR-4327, hsa-miR-433-3p, hsa-miR-4422, hsa-miR-4425, hsa-miR-4428, hsa-miR-4432, hsa-miR-4433a-3p, hsa-miR-4433b-3p, hsa-miR-4433b-5p, hsa-miR-4438, hsa-miR-4447, hsa-miR-4450, hsa-miR-4451, hsa-miR-4455, hsa-miR-4469, hsa-miR-4472, hsa-miR-4475, hsa-miR-4478, hsa-miR-4480, hsa-miR-4481, hsa-miR-4503,
hsa-miR-4506, hsa-miR-4507, hsa-miR-450a-1-3p, hsa-miR-450b-3p, hsa-miR-450b-5p, hsa-miR-4511, hsa-miR-451a, hsa-miR-451b, hsa-miR-452-3p, hsa-miR-452-5p, hsa-miR-4524a-3p, hsa-miR-4524a-5p, hsa-miR-4524b-5p, hsa-miR-4525, hsa-miR-4531, hsa-miR-4533, hsa-miR-4534, hsa-miR-4539, hsa-miR-454-3p, hsa-miR-454-5p, hsa-miR-455-3p, hsa-miR-4633-3p, hsa-miR-4638-5p, hsa-miR-4645-3p, hsa-miR-4649-3p,
hsa-miR-4659a-3p, hsa-miR-4659b-3p, hsa-miR-466, hsa-miR-4665-5p, hsa-miR-4668-5p, hsa-miR-4670-3p, hsa-miR-4671-3p, hsa-miR-4672, hsa-miR-4676-3p, hsa-miR-4678, hsa-miR-4680-5p, hsa-miR-4683, hsa-miR-4690-3p, hsa-miR-4691-5p, hsa-miR-4694-3p, hsa-miR-4695-3p, hsa-miR-4695-5p, hsa-miR-4696, hsa-miR-4698, hsa-miR-4701-3p, hsa-miR-4703-3p, hsa-miR-4704-3p, hsa-miR-4705, hsa-miR-4709-3p, hsa-miR-4710,
hsa-miR-4712-3p, hsa-miR-4715-3p, hsa-miR-4717-5p, hsa-miR-4722-5p, hsa-miR-4723-5p, hsa-miR-4724-5p, hsa-miR-4725-3p, hsa-miR-4726-3p, hsa-miR-4727-5p, hsa-miR-4728-5p, hsa-miR-4731-3p, hsa-miR-4731-5p, hsa-miR-4733-3p, hsa-miR-4735-5p, hsa-miR-4738-3p, hsa-miR-4738-5p, hsa-miR-4742-3p, hsa-miR-4743-5p, hsa-miR-4745-5p, hsa-miR-4747-5p, hsa-miR-4756-3p, hsa-miR-4758-5p, hsa-miR-4762-3p, hsa-miR-4766-5p, hsa-miR-4768-3p,
hsa-miR-4769-3p, hsa-miR-4770, hsa-miR-4774-3p, hsa-miR-4775, hsa-miR-4777-5p, hsa-miR-4778-3p, hsa-miR-4783-5p, hsa-miR-4786-5p, hsa-miR-4789-3p, hsa-miR-4790-3p, hsa-miR-4791, hsa-miR-4793-3p, hsa-miR-4793-5p, hsa-miR-4795-3p, hsa-miR-4795-5p, hsa-miR-4801, hsa-miR-483-3p, hsa-miR-483-5p, hsa-miR-485-5p, hsa-miR-486-5p, hsa-miR-489-5p, hsa-miR-495-3p, hsa-miR-495-5p, hsa-miR-496, hsa-miR-497-3p,
hsa-miR-497-5p, hsa-miR-5000-5p, hsa-miR-5001-3p, hsa-miR-5002-5p, hsa-miR-500b-5p, hsa-miR-5010-5p, hsa-miR-5011-5p, hsa-miR-502-5p, hsa-miR-503-5p, hsa-miR-504-3p, hsa-miR-504-5p, hsa-miR-505-3p, hsa-miR-506-3p, hsa-miR-507, hsa-miR-508-3p, hsa-miR-508-5p, hsa-miR-5088-3p, hsa-miR-5088-5p, hsa-miR-5089-5p, hsa-miR-509-3p, hsa-miR-5093, hsa-miR-5094, hsa-miR-511-3p, hsa-miR-512-3p, hsa-miR-513a-3p,
hsa-miR-513b-3p, hsa-miR-513c-3p, hsa-miR-515-5p, hsa-miR-517-5p, hsa-miR-518a-5p, hsa-miR-5192, hsa-miR-5193, hsa-miR-5194, hsa-miR-5196-3p, hsa-miR-5196-5p, hsa-miR-519a-3p, hsa-miR-519b-3p, hsa-miR-519c-3p, hsa-miR-519d-3p, hsa-miR-519e-5p, hsa-miR-520a-3p, hsa-miR-520b-3p, hsa-miR-520c-3p, hsa-miR-520d-3p, hsa-miR-520e-3p, hsa-miR-520g-3p, hsa-miR-520h, hsa-miR-522-3p, hsa-miR-524-5p, hsa-miR-526b-3p,
hsa-miR-526b-5p, hsa-miR-527, hsa-miR-542-3p, hsa-miR-544a, hsa-miR-548a-5p, hsa-miR-548ab, hsa-miR-548ac, hsa-miR-548ad-5p, hsa-miR-548ae-3p, hsa-miR-548ae-5p, hsa-miR-548ah-3p, hsa-miR-548aj-3p, hsa-miR-548aj-5p, hsa-miR-548ak, hsa-miR-548am-3p, hsa-miR-548am-5p, hsa-miR-548ap-5p, hsa-miR-548aq-3p, hsa-miR-548aq-5p, hsa-miR-548ar-5p, hsa-miR-548as-5p, hsa-miR-548au-5p, hsa-miR-548aw, hsa-miR-548ay-5p, hsa-miR-548az-5p,
hsa-miR-548b-3p, hsa-miR-548b-5p, hsa-miR-548bb-3p, hsa-miR-548bb-5p, hsa-miR-548c-3p, hsa-miR-548c-5p, hsa-miR-548d-3p, hsa-miR-548d-5p, hsa-miR-548e-5p, hsa-miR-548f-5p, hsa-miR-548g-3p, hsa-miR-548g-5p, hsa-miR-548h-3p, hsa-miR-548h-5p, hsa-miR-548i, hsa-miR-548j-3p, hsa-miR-548j-5p, hsa-miR-548o-3p, hsa-miR-548o-5p, hsa-miR-548s, hsa-miR-548t-5p, hsa-miR-548w, hsa-miR-548x-3p, hsa-miR-548x-5p, hsa-miR-548y,
hsa-miR-548z, hsa-miR-549a-3p, hsa-miR-550a-3p, hsa-miR-550b-2-5p, hsa-miR-557, hsa-miR-5581-5p, hsa-miR-5582-5p, hsa-miR-5585-3p, hsa-miR-5587-5p, hsa-miR-5589-5p, hsa-miR-559, hsa-miR-5590-3p, hsa-miR-5591-5p, hsa-miR-567, hsa-miR-5681b, hsa-miR-5682, hsa-miR-5684, hsa-miR-5685, hsa-miR-5688, hsa-miR-5690, hsa-miR-5691, hsa-miR-5696, hsa-miR-5698, hsa-miR-570-3p, hsa-miR-5701,
hsa-miR-574-5p, hsa-miR-578, hsa-miR-579-3p, hsa-miR-583, hsa-miR-586, hsa-miR-590-3p, hsa-miR-592, hsa-miR-598-3p, hsa-miR-600, hsa-miR-603, hsa-miR-607, hsa-miR-6073, hsa-miR-6074, hsa-miR-6077, hsa-miR-6083, hsa-miR-6088, hsa-miR-6090, hsa-miR-615-3p, hsa-miR-616-5p, hsa-miR-6165, hsa-miR-619-5p, hsa-miR-620, hsa-miR-625-5p, hsa-miR-627-3p, hsa-miR-630,
hsa-miR-640, hsa-miR-644a, hsa-miR-646, hsa-miR-6499-3p, hsa-miR-650, hsa-miR-6500-3p, hsa-miR-6500-5p, hsa-miR-6501-5p, hsa-miR-6504-3p, hsa-miR-6506-5p, hsa-miR-6507-5p, hsa-miR-651-5p, hsa-miR-6511a-5p, hsa-miR-6512-3p, hsa-miR-6512-5p, hsa-miR-6513-5p, hsa-miR-6515-3p, hsa-miR-6516-5p, hsa-miR-655-3p, hsa-miR-657, hsa-miR-660-3p, hsa-miR-664a-3p, hsa-miR-664b-3p, hsa-miR-665, hsa-miR-6715b-3p,
hsa-miR-6716-5p, hsa-miR-6720-5p, hsa-miR-6726-5p, hsa-miR-6730-3p, hsa-miR-6730-5p, hsa-miR-6731-5p, hsa-miR-6733-3p, hsa-miR-6734-3p, hsa-miR-6734-5p, hsa-miR-6735-3p, hsa-miR-6736-5p, hsa-miR-6738-3p, hsa-miR-6738-5p, hsa-miR-6739-5p, hsa-miR-6744-5p, hsa-miR-6746-5p, hsa-miR-6747-3p, hsa-miR-6749-3p, hsa-miR-6754-3p, hsa-miR-6756-3p, hsa-miR-6757-3p, hsa-miR-6758-5p, hsa-miR-6764-5p, hsa-miR-6765-3p, hsa-miR-6769a-3p,
hsa-miR-6770-5p, hsa-miR-6771-5p, hsa-miR-6778-3p, hsa-miR-6778-5p, hsa-miR-6779-5p, hsa-miR-6780a-5p, hsa-miR-6780b-5p, hsa-miR-6782-3p, hsa-miR-6783-5p, hsa-miR-6785-5p, hsa-miR-6787-3p, hsa-miR-6788-5p, hsa-miR-6790-3p, hsa-miR-6791-5p, hsa-miR-6792-3p, hsa-miR-6792-5p, hsa-miR-6799-5p, hsa-miR-6801-5p, hsa-miR-6805-3p, hsa-miR-6807-5p, hsa-miR-6808-5p, hsa-miR-6817-3p, hsa-miR-6817-5p, hsa-miR-6818-3p, hsa-miR-6821-3p,
hsa-miR-6823-3p, hsa-miR-6826-3p, hsa-miR-6827-5p, hsa-miR-6831-5p, hsa-miR-6835-3p, hsa-miR-6837-3p, hsa-miR-6838-5p, hsa-miR-6839-5p, hsa-miR-6840-3p, hsa-miR-6854-3p, hsa-miR-6856-5p, hsa-miR-6861-5p, hsa-miR-6866-5p, hsa-miR-6867-5p, hsa-miR-6868-3p, hsa-miR-6870-5p, hsa-miR-6871-3p, hsa-miR-6871-5p, hsa-miR-6875-3p, hsa-miR-6878-5p, hsa-miR-6883-3p, hsa-miR-6883-5p, hsa-miR-6884-3p, hsa-miR-6884-5p, hsa-miR-6889-3p,
hsa-miR-6892-5p, hsa-miR-6893-5p, hsa-miR-7-5p, hsa-miR-708-5p, hsa-miR-7106-5p, hsa-miR-7107-5p, hsa-miR-7111-5p, hsa-miR-7151-3p, hsa-miR-7154-5p, hsa-miR-7157-5p, hsa-miR-7160-5p, hsa-miR-744-3p, hsa-miR-744-5p, hsa-miR-758-3p, hsa-miR-759, hsa-miR-764, hsa-miR-766-3p, hsa-miR-767-5p, hsa-miR-769-3p, hsa-miR-7703, hsa-miR-7845-5p, hsa-miR-7855-5p, hsa-miR-7856-5p, hsa-miR-7977, hsa-miR-8060,
hsa-miR-8063, hsa-miR-8068, hsa-miR-8073, hsa-miR-8076, hsa-miR-8082, hsa-miR-8084, hsa-miR-8085, hsa-miR-8087, hsa-miR-8485, hsa-miR-873-5p, hsa-miR-877-3p, hsa-miR-877-5p, hsa-miR-885-3p, hsa-miR-887-3p, hsa-miR-887-5p, hsa-miR-888-5p, hsa-miR-889-3p, hsa-miR-891b, hsa-miR-892b, hsa-miR-892c-3p, hsa-miR-9-3p, hsa-miR-9-5p, hsa-miR-920, hsa-miR-92a-1-5p, hsa-miR-92a-2-5p,
hsa-miR-92a-3p, hsa-miR-92b-3p, hsa-miR-92b-5p, hsa-miR-93-3p, hsa-miR-93-5p, hsa-miR-933, hsa-miR-940, hsa-miR-942-5p, hsa-miR-943, hsa-miR-9500, hsa-miR-96-5p, hsa-miR-98-5p, hsa-miR-99b-5p

microRNA set: cellular response to mechanical stimulus (GO:0071260)
